Organism: Sus scrofa
Source: Gene Ontology annotations
Aspect: biological process
Evidence codes: IBA biological aspect of ancestor; IEA electronic annotation; IMP mutant phenotype; ISS sequence or structural similarity

Genes annotated directly (4):
- ARHGEF2 (Rho/Rac guanine nucleotide exchange factor 2): involved in, IMP PMID:23389627
- PDE6G (phosphodiesterase 6G): involved in, IBA
- PDE6H (phosphodiesterase 6H): involved in, IBA
- TGFB1 (transforming growth factor beta 1): acts upstream of, ISS

Genes annotated directly: involved in, IEA (14):
- ADAM17 (ADAM metallopeptidase domain 17)
- ADRA2A (adrenoceptor alpha 2A)
- AGT (angiotensinogen)
- CCDC88A (coiled-coil domain containing 88A)
- CNOT9 (CCR4-NOT transcription complex subunit 9)
- DGKD (diacylglycerol kinase delta)
- GPER1 (G protein-coupled estrogen receptor 1)
- MMP9 (matrix metallopeptidase 9)
- NEU3 (neuraminidase 3)
- PLAUR (plasminogen activator, urokinase receptor)
- RALA (RAS like proto-oncogene A)
- RALB (RAS like proto-oncogene B)
- SACK1B (scaffolding CK1 anchoring protein B)
- SPRY2 (sprouty RTK signaling antagonist 2)

Genes annotated directly: involved in, IBA; IEA (4):
AFAP1L2 SHKBP1 HIP1 HIP1R

GO term: positive regulation of epidermal growth factor receptor signaling pathway
Any process that activates or increases the frequency, rate or extent of epidermal growth factor receptor signaling pathway activity.
Identifier: GO:0045742
Synonyms: positive regulation of EGF receptor signaling pathway; positive regulation of EGF receptor signalling pathway; positive regulation of EGFR signaling pathway; up regulation of epidermal growth factor receptor signaling pathway; up-regulation of epidermal growth factor receptor signaling pathway; upregulation of epidermal growth factor receptor signaling pathway
Parent terms: is a regulation of epidermal growth factor receptor signaling pathway; is a positive regulation of ERBB signaling pathway
Regulates: positively regulates epidermal growth factor receptor signaling pathway
